# SF3B3

Organism: Homo sapiens
Source: Harmonizome dataset NURSA Protein-Protein Interactions
Set type: interacting protein
Association: protein-protein associations by co-occurrence of proteins in complexes recovered using IP-MS
Measurement: protein complex by immuno-precipitation followed by mass spectrometry

splicing factor 3b, subunit 3, 130kDa. This gene encodes subunit 3 of the splicing factor 3b protein complex. Splicing factor 3b, together with splicing factor 3a and a 12S RNA unit, forms the U2 small nuclear ribonucleoproteins complex (U2 snRNP). The splicing factor 3b/3a complex binds pre-mRNA upstream of the intron's branch site in a sequence independent manner and may anchor the U2 snRNP to the pre-mRNA. Splicing factor 3b is also a component of the minor U12-type spliceosome. Subunit 3 has also been identified as a component of the STAGA (SPT3-TAF(II)31-GCN5L acetylase) transcription coactivator-HAT (histone acetyltransferase) complex, and the TFTC (TATA-binding-protein-free TAF(II)-containing complex). These complexes may function in chromatin modification, transcription, splicing, and DNA repair. [provided by RefSeq, Jul 2008] (NCBI Entrez Gene Database, 23450)

Genes (1):
SF3B2

Link: http://www.ncbi.nlm.nih.gov/gene/23450
